Organism: Rattus norvegicus
Source: miEAA, miRBase Cluster precursor

microRNAs (4):
- rno-mir-133a
- rno-mir-1
- rno-mir-3571
- rno-mir-133c

microRNA set: chr18 2052459 2055019
